Organism: Homo sapiens
Source: miEAA, miRTarBase mature

microRNAs (31):
- hsa-miR-1197
- hsa-miR-1236-3p
- hsa-miR-146a-3p
- hsa-miR-15a-5p
- hsa-miR-15b-5p
- hsa-miR-16-5p
- hsa-miR-195-5p
- hsa-miR-2276-5p
- hsa-miR-3182
- hsa-miR-3183
- hsa-miR-3668
- hsa-miR-424-5p
- hsa-miR-4275
- hsa-miR-4311
- hsa-miR-4480
- hsa-miR-4723-3p
- hsa-miR-4786-3p
- hsa-miR-497-5p
- hsa-miR-551b-5p
- hsa-miR-6079
- hsa-miR-642a-5p
- hsa-miR-6515-3p
- hsa-miR-671-5p
- hsa-miR-6769b-3p
- hsa-miR-6828-5p
- hsa-miR-6830-5p
- hsa-miR-6838-5p
- hsa-miR-6892-3p
- hsa-miR-7843-3p
- hsa-miR-890
- hsa-miR-936

microRNA set: ZNF391
